Thomasomys oreas: curated Gene Ontology annotations
Source: UniProt-GOA
Evidence codes: ISS sequence or structural similarity

mitochondrial inner membrane (cellular component, GO:0005743)
- MT-CYB (Cytochrome b): located in, ISS
